# fatty acid biosynthetic pathway

Organism: Rattus norvegicus
Source: Rat Genome Database Pathway Ontology annotations
Evidence codes: IDA direct assay; IEA electronic annotation; IMP mutant phenotype; ISO sequence orthology

Acetyl-CoA, the starting material for fatty acid biosynthesis, can be derived from amino acid and lipid degradation or the oxidative decarboxylation of pyruvate. Fatty acid biosynthesis involves the condensation of C2 units; it requires seven enzymatic reactions which are carried out by the multifunctional enzyme fatty acid synthase.

Genes annotated directly (3):
- Acly (ATP citrate lyase): IDA PMID:11735100; ISO PMID:17882277
- Fasn (fatty acid synthase): IMP PMID:15715522; IEA from KEGG; ISO from SMPDB; 2 more
- Acaca (acetyl-CoA carboxylase alpha): IDA PMID:11735100; IEA from KEGG; ISO from SMPDB; 1 more

Genes annotated directly: IEA from KEGG (4):
- Acacb (acetyl-CoA carboxylase beta)
- Mcat (malonyl-CoA-acyl carrier protein transacylase)
- Olah (oleoyl-ACP hydrolase)
- Oxsm (3-oxoacyl-ACP synthase, mitochondrial)

Further genes annotated to more specific terms (33):
- Acot4 (acyl-CoA thioesterase 4)
- Elovl5 (ELOVL fatty acid elongase 5)
- Tecr (trans-2,3-enoyl-CoA reductase)
- Echs1 (enoyl-CoA hydratase, short chain 1)
- Scd (stearoyl-CoA desaturase)
- Acox1 (acyl-CoA oxidase 1)
- Elovl6 (ELOVL fatty acid elongase 6)
- Acaa2 (acetyl-CoA acyltransferase 2)
- Hsd17b12 (hydroxysteroid (17-beta) dehydrogenase 12)
- Elovl2 (ELOVL fatty acid elongase 2)
- Acaa1a (acetyl-CoA acyltransferase 1A)
- Hacd2 (3-hydroxyacyl-CoA dehydratase 2)
- Acot1 (acyl-CoA thioesterase 1)
- Baat (bile acid CoA:amino acid N-acyltransferase)
- Fads1 (fatty acid desaturase 1)
- Acot7 (acyl-CoA thioesterase 7)
- Hsd17b10 (hydroxysteroid (17-beta) dehydrogenase 10)
- Scd4 (stearoyl-coenzyme A desaturase 4)
- Acaa1b (acetyl-Coenzyme A acyltransferase 1B)
- Hadha (hydroxyacyl-CoA dehydrogenase trifunctional multienzyme complex subunit alpha)
- Fads2 (fatty acid desaturase 2)
- Scd2 (stearoyl-Coenzyme A desaturase 2)
- Ppt2 (palmitoyl-protein thioesterase 2)
- Hacd1 (3-hydroxyacyl-CoA dehydratase 1)
- Acot2 (acyl-CoA thioesterase 2)
- Hadhb (hydroxyacyl-CoA dehydrogenase trifunctional multienzyme complex subunit beta)
- Mecr (mitochondrial trans-2-enoyl-CoA reductase)
- Acot3 (acyl-CoA thioesterase 3)
- Hadh (hydroxyacyl-CoA dehydrogenase)
- Acox3 (acyl-CoA oxidase 3, pristanoyl)
- Pecr (peroxisomal trans-2-enoyl-CoA reductase)
- Ppt1 (palmitoyl-protein thioesterase 1)
- Acot5 (acyl-CoA thioesterase 5)

Identifier: PW:0000029
Parent terms: is a fatty acid metabolic pathway
Child terms with annotated genes: fatty acid elongation pathway (9); unsaturated fatty acid biosynthetic pathway (25)
